Compound: Sodium aurothiomalate
Species: Homo sapiens
Database: DSigDB
Evidence: text mining of abstracts

Genes named with it (1):
- PRRT2 (proline rich transmembrane protein 2): PMID 20945390, 24369353, 23962904, 22349825, 23396968
